# CCAAT-binding factor complex (GO:0016602)

Organism: Arabidopsis thaliana
Source: miEAA, GO Annotations indirect mature

microRNAs (1):
- ath-miR169a-5p
